Organism: Homo sapiens
Source: Probes & Drugs

Targets (4):
- MAPT (microtubule associated protein tau): biochemical pActivity 5.25
- MEN1 (menin 1): biochemical pActivity 4.4
- KMT2A (lysine methyltransferase 2A): biochemical pActivity 4.4
- LMNA (lamin A/C): biochemical pActivity 4.45

Compound: WAY-385811
